Organism: Homo sapiens
Source: PTMsigDB
Category: kinase substrate sites curated by PhosphoSitePlus

Substrates and sites (4):
- MAPKAPK5 (MAPK activated protein kinase 5): S160; S354; S386
- NEK1 (NIMA related kinase 1): Y315; T141; S14
- P68431: S10
- RAD9A (RAD9 checkpoint clamp component A): T355; S328

Kinase: TLK1 (tousled like kinase 1)
